BHLHE40 (basic helix-loop-helix family member e40)
Homo sapiens, ChEA3 tissue library, breast

Content: genes co-expressed with the factor in samples of this tissue

Co-expressed genes (300):
BTG2, ZFP36L1, C4A, C4B, NFATC4, EFHD1, CISH, TBX3, ZSCAN18, KIAA1217, KDM4B, NFIC, SNRNP70, TSPOAP1, RHOB, MEF2D, GLI3, FCGRT, TNFRSF14, AC005077.14, WDTC1, IRX5, IRX3, CERS4, PIP5K1C,
CELSR1, RERE, RAI2, PLEKHH3, MIDN, LTBP3, MNMIP1, HDAC7, PIGQ, MAPT, STAT6, NISCH, PRR12, SHC2, BCL3, DNALI1, PRR36, RALGDS, AEBP1, MBD6, NR4A1, IGSF8, NUMA1, RUSF1, ZDHHC1,
AFF3, ZBTB7B, LRIG1, TMEM259, TRIB1, TLE5, FAAH, TLE2, AL049829.1, SIX5, PARP3, ZFP36, CIC, IKBKB, CPLX1, RP11-949J7.8, ZBTB7C, FHIP2B, BCAM, TP53I11, SLC7A8, BBS1, IFT140, WDR6, EFS,
ECHDC2, SLC22A17, LENG8, APBB3, RARA, RGL2, CALCOCO1, CAMTA2, MGRN1, MED25, SUSD6, TSC2, PTPRT, DTX3, GRAMD1A, TMEM25, SLC49A3, DNAJB2, GAA, ADD1, ARHGEF17, MXRA8, WBP1, LAMB2, LZTS2,
CTSO, EVL, CNKSR1, HPN, R3HDM2, PLXNB1, SCAMP4, TMEM8B, JMJD7-PLA2G4B, ECE1, DHX58, CASZ1, JUN, ATN1, PHF21A, GASK1B, IRF2BP2, LRRN2, NBL1, PHF1, TMC4, FOS, EVA1B, PHF12, ACTA2,
CCDC74B, KIAA0040, D2HGDH, GLIS2, CD74, CAMSAP3, ZNF552, SLC44A4, VPS39, ARHGAP1, TPCN1, ISLR, SRRM2, C1RL, AP1G2, CLCN7, ANO1, ARID5A, ZBTB18, CIRBP, SFRP2, SMOC2, FGD3, CILP, AKAP8L,
BET1L, COL1A1, NUCB1, ENGASE, DCAF8, SORBS3, FBXW4, RBPMS, COL8A2, TNRC18, KIAA0319L, PLD3, ROGDI, CBX7, CRIP2, IDUA, SLC12A7, FLOT1, PAK4, POLRMT, RAB11B, AZGP1, GABBR1, SBNO2, FZR1,
ARVCF, THBS2, MAGED2, SPARCL1, TMEM198B, COL6A1, ARHGEF10L, NCOR2, INTS3, PLEKHA4, PCED1A, STAT3, ITPR1, TRAK1, DCHS1, BGN, LZTR1, TCEA3, GSDMD, TSPAN9, NECTIN2, HDAC5, EGR1, TLE3, TNS2,
VAMP2, RHOT2, TTLL3, ATF7, THSD4, REEP6, RFNG, HGSNAT, CSAD, CRACR2B, HLA-DRB1, RUNX1, PODN, TNK2, RNASE4, MYO15B, SELENON, CLASRP, KIF12, SERPING1, USP21, PCDH1, ZNF703, SELENOP, FRY,
ARAP1, P4HTM, PROB1, RORC, SIRT3, PER2, THNSL2, CRTC3, MZF1, LTBP2, STK36, DACH1, MLLT6, SOCS3, CACFD1, COL16A1, TICAM1, NHSL3, PTOV1, MIB2, DMPK, AC138969.4, ALOX5, EGR2, CCDC97,
MED12, NEIL1, SPPL2B, WDR90, NXF1, SH3GLB2, MAU2, SREBF1, TUBGCP6, FAM193B, CSF1R, DUSP8, METTL25B, C4B_2, MTUS1, GEM, NTN4, VTCN1, LMOD1, SETBP1, TIMP3, AHSA2P, CD93, TELO2, HTRA3,
COL1A2, VILL, NOSTRIN, MAPK8IP3, TSHZ3, MAFK, MXRA5, ARHGEF25, EGR3, COL6A2, ZNF213, TYK2, CST3, AUTS2, PRSS8, RUNDC1, TMEM176B, MED16, GLUL, MT-CYB, ZNF865, ZNF862, TCF4, LMNTD2, KANSL3
